biological process involved in interaction with host
Nakaseomyces glabratus CBS 138, Gene Ontology annotations

An interaction between two organisms living together in more or less intimate association. The term host is used for the larger (macro) of the two members of a symbiosis; the various forms of symbiosis include parasitism, commensalism and mutualism.

Identifier: GO:0051701
Synonyms: interaction with host
Parent terms: is a biological process involved in symbiotic interaction
Child terms with annotated genes: acquisition of nutrients from host (1); symbiont-mediated perturbation of host process (2); adhesion of symbiont to host (10); response to host (1)
Aspect: biological process
Evidence codes: IDA direct assay; IMP mutant phenotype

Genes annotated directly (3):
- CNB1 (calcineurin regulatory subunit B): acts upstream of or within, IMP PMID:20100876
- EPA1 (EPA1): acts upstream of or within, IDA PMID:40216117
- MNN10 (alpha-1,6-mannosyltransferase): acts upstream of or within, IMP PMID:40233931

Further genes annotated to more specific terms (12):
ABF1 AED1 CYB2 EFG1 EPA6 HAA1 HLP HMX1 MSS11 NOX1 PWP7 SSR1
